microRNA set: muscle specific
Species: Homo sapiens
Database: miEAA, isomiRdb Tissue specific mature

microRNAs (118):
hsa-miR-127-5p, hsa-miR-642a-3p, hsa-miR-1277-3p, hsa-miR-3913-3p, hsa-miR-378d, hsa-miR-490-5p, hsa-miR-17-5p, hsa-miR-149-5p, hsa-miR-3616-3p, hsa-miR-376c-3p, hsa-miR-376b-3p, hsa-miR-2277-3p, hsa-miR-378g, hsa-miR-1301-3p, hsa-miR-135b-5p, hsa-miR-199a-5p, hsa-miR-137-3p, hsa-miR-1-3p, hsa-miR-433-3p, hsa-miR-500b-5p, hsa-miR-592, hsa-miR-1271-3p, hsa-miR-19a-3p, hsa-miR-376a-5p, hsa-miR-454-3p,
hsa-miR-770-5p, hsa-miR-122b-5p, hsa-miR-377-3p, hsa-miR-376a-2-5p, hsa-miR-10396a-5p, hsa-miR-376a-3p, hsa-miR-299-5p, hsa-let-7d-5p, hsa-miR-1-5p, hsa-miR-542-5p, hsa-miR-1185-5p, hsa-miR-708-5p, hsa-miR-376c-5p, hsa-miR-485-3p, hsa-miR-432-5p, hsa-miR-487a-3p, hsa-miR-483-3p, hsa-miR-876-5p, hsa-miR-362-5p, hsa-miR-1185-1-3p, hsa-miR-411-3p, hsa-miR-301a-3p, hsa-miR-3150a-3p, hsa-let-7a-3p, hsa-miR-130b-3p,
hsa-miR-4521, hsa-miR-377-5p, hsa-miR-6777-5p, hsa-miR-663a, hsa-miR-193b-5p, hsa-miR-369-3p, hsa-miR-153-3p, hsa-miR-532-5p, hsa-miR-501-3p, hsa-miR-214-5p, hsa-miR-501-5p, hsa-miR-6858-3p, hsa-miR-188-5p, hsa-miR-532-3p, hsa-miR-136-5p, hsa-miR-665, hsa-miR-551a, hsa-miR-378f, hsa-miR-1251-5p, hsa-miR-20a-3p, hsa-miR-656-3p, hsa-miR-18a-5p, hsa-miR-500a-3p, hsa-miR-10396b-5p, hsa-miR-323a-3p,
hsa-miR-206, hsa-miR-301b-3p, hsa-miR-301b-5p, hsa-miR-378a-3p, hsa-miR-331-3p, hsa-miR-487a-5p, hsa-miR-337-3p, hsa-miR-655-3p, hsa-miR-4488, hsa-miR-95-3p, hsa-miR-496, hsa-miR-378e, hsa-miR-20a-5p, hsa-miR-362-3p, hsa-miR-3659, hsa-miR-664b-5p, hsa-miR-6850-5p, hsa-miR-548ap-3p, hsa-miR-33a-5p, hsa-miR-380-3p, hsa-miR-9900, hsa-miR-133b, hsa-miR-17-3p, hsa-miR-503-5p, hsa-miR-495-5p,
hsa-miR-502-3p, hsa-miR-19b-3p, hsa-miR-18b-5p, hsa-miR-299-3p, hsa-miR-19b-1-5p, hsa-miR-381-3p, hsa-miR-4785, hsa-miR-154-3p, hsa-miR-329-3p, hsa-miR-507, hsa-miR-378c, hsa-miR-376b-5p, hsa-miR-106b-5p, hsa-miR-494-3p, hsa-miR-500a-5p, hsa-miR-4749-5p, hsa-miR-1197, hsa-miR-378a-5p
